DPYSL5 (Homo sapiens): relations recorded in curated interaction databases

DPYSL5 interacts with ACTC1 (BioGRID) [PMID 30890647]; ANTXR2 (BioGRID) [PMID 33961781]; APPL1 (IntAct/BioGRID) [PMID 21988832]; ARMC1 (BioGRID) [PMID 26186194]; BASP1 (BioGRID) [PMID 35831314]; BICD2 (BioGRID) [PMID 28718761]; CARM1 (BioGRID) [PMID 33961781]; CASP6 (IntAct) [PMID 32814053]; CCNF (BioGRID) [PMID 36114006]; CEP63 (IntAct) [PMID 35709258]; CFAP161 (IntAct/BioGRID) [PMID 27173435, 32296183]; CHD4 (BioGRID) [PMID 32744500]; COQ8A (IntAct) [PMID 32814053]; CUL9 (BioGRID) [PMID 33961781]; DARS2 (IntAct/BioGRID) [PMID 21988832]; DDB1 (BioGRID) [PMID 35831314]; DGUOK (IntAct/BioGRID) [PMID 26186194, 28514442, 33961781]; DNAAF2 (IntAct/BioGRID) [PMID 26186194, 28514442, 33961781]; DPYS (IntAct/BioGRID) [PMID 28514442, 33961781]; DPYSL2 (IntAct/BioGRID) [PMID 25416956, 28514442, 29892012, 31515488, 32296183, 33961781]; DPYSL3 (IntAct/BioGRID) [PMID 28514442, 32296183, 33961781]; DPYSL4 (IntAct/BioGRID) [PMID 28514442, 33961781]; FGFR3 (IntAct) [PMID 32814053]; FGL1 (BioGRID) [PMID 26186194]; GPM6A (BioGRID) [PMID 33961781].
DPYSL5 interacts with GRIN2C (IntAct) [PMID 32814053]; GSN (IntAct) [PMID 32814053]; HAX1 (IntAct/BioGRID) [PMID 26186194, 28514442, 33961781]; HIP1 (IntAct) [PMID 32814053]; HNRNPL (BioGRID) [PMID 28611215]; HSPA5 (IntAct) [PMID 16169070]; HSPA8 (IntAct/BioGRID) [PMID 29568061]; HSPB1 (IntAct) [PMID 32814053]; HTT (IntAct) [PMID 32814053]; INPPL1 (IntAct/BioGRID) [PMID 28514442, 33961781]; KIF14 (BioGRID) [PMID 31586073]; KIF1B (IntAct) [PMID 32814053]; KIF20A (BioGRID) [PMID 31586073]; KLF11 (IntAct) [PMID 32814053]; KLHDC3 (IntAct/BioGRID) [PMID 26186194, 28514442, 33961781]; LAMP2 (IntAct) [PMID 32814053]; LGALS7 (IntAct/BioGRID) [PMID 28514442, 33961781]; LGALS7B (IntAct/BioGRID) [PMID 28514442, 33961781]; LONRF2 (IntAct/BioGRID) [PMID 28514442, 33961781]; LRRC41 (BioGRID) [PMID 33961781]; MAPT (IntAct) [PMID 35063084]; MDP1 (BioGRID) [PMID 28675297]; MMAB (BioGRID) [PMID 33961781]; MYCN (BioGRID) [PMID 35013218]; MYO1E (BioGRID) [PMID 35831314].
DPYSL5 interacts with NDUFS1 (IntAct) [PMID 32814053]; NTRK1 (BioGRID) [PMID 25921289]; NUFIP1 (IntAct/BioGRID) [PMID 26186194, 28514442, 33961781]; PEX1 (IntAct) [PMID 32814053]; PHAX (BioGRID) [PMID 35831314]; PLEKHA4 (BioGRID) [PMID 31091453]; PRC1 (BioGRID) [PMID 31586073]; PRKN (BioGRID) [PMID 35256949]; PRNP (IntAct/BioGRID) [PMID 29791485]; PRPF40A (IntAct) [PMID 32814053]; RAN (IntAct) [PMID 32814053]; RNF11 (IntAct) [PMID 32814053]; RUVBL2 (BioGRID) [PMID 35831314]; SHMT1 (IntAct/BioGRID) [PMID 28514442, 33961781]; TAFA3 (IntAct/BioGRID) [PMID 28514442, 33961781]; TFAP2D (BioGRID) [PMID 33961781]; TGIF2LY (IntAct/BioGRID) [PMID 28514442, 33961781]; TRIM67 (BioGRID) [PMID 36215168]; TUBA1A (IntAct/BioGRID) [PMID 29568061]; TUBB (BioGRID) [PMID 34079125]; UBQLN1 (IntAct) [PMID 32814053]; VRK1 (BioGRID) [PMID 28927264]; WFS1 (IntAct) [PMID 32814053]; YWHAG (IntAct/BioGRID) [PMID 36931259]; YWHAH (IntAct/BioGRID) [PMID 36931259].
DPYSL5 interacts with YWHAQ (IntAct/BioGRID) [PMID 36931259].